Gene set: U87MG CENTRAL NERVOUS SYSTEM TenPx28
Species: Homo sapiens
Database: Enrichr library CCLE Proteomics 2020
Set type: proteins with high abundance in a cell line or tissue by mass spectrometry
Resource: https://portals.broadinstitute.org/ccle

Genes (595):
COL6A1, EPN2, HPD, AGTRAP, FMN2, VEGFA, TULP3, MMP3, DIPK2A, RBMS1, SYNPO, TBC1D23, ABCA2, ATG7, LGALS1, SYTL3, ACP3, PDK1, SERPIND1, COPS3, CLMP, WDR54, CSDE1, SLC25A25, COMMD7,
HSPB8, PPP3CC, ZKSCAN2, PRKACG, NUDT22, PDE4DIP, PXN, BHLHE41, AKAP12, BTN3A3, SRGAP1, STRIP2, COG8, PHAF1, CRTC1, GAP43, BET1, CRELD1, OBI1, ADAM28, TIAM1, SYT11, RTN1, IPO13, EXOC3L4,
RAB13, STC1, ITGA3, MAPDA, TGDS, ARFIP2, TYRO3, ADAM8, KIF5C, MCTP2, BRSK1, NRP2, TPGS1, ITGA7, CTNNAL1, MAP2K5, CDH13, MICALL1, ABI3BP, C11orf96, CNOT12, QPCT, MYO1E, SH3GL1, TVP23C,
PFKFB4, UST, LRP1, EFNB2, TMT1B, UBA7, GMPPA, IL1B, PPIC, LNP, NCKAP1, EBF4, DDX49, FAM199X, GNAI3, STX16, SEC14L2, KCTD10, MCC, ABR, IGFBP6, PRSS57, SLC9A7, TLN1, CDH4,
ANO10, PRTN3, NAMPT, WDR13, CRYBG1, SEC22B, IFT80, TMEM35A, VCPKMT, ANTXR1, POTEI, MMP2, ACTR6, USO1, APPL2, CAPN2, PCNX1, STXBP1, VPS45, EID1, FNDC3B, MGARP, IP6K2, SELENOK, COPZ2,
L3HYPDH, CYB5R3, MAP3K20, JUN, CXCL1, PKIG, AGPAT4, TTC8, PARVB, C1orf21, PTGES, PLCL1, HTRA1, TMEM63B, TNIP3, GALNT12, NFE2L3, EBF3, MED9, BBS4, ERCC5, CD200, WNT5A, ITFG2, TRAF1,
FBN1, KATNBL1, AIDA, PSMC5, HSPG2, TMEM132A, GOLT1B, IL13RA2, COG7, RAB39B, COG5, PRRX1, SEC31A, UGT8, TRIB3, ILK, IGFBP7, SNX24, STEAP3, P3H3, HSPB7, WDFY3, DCBLD2, CAVIN3, ZRANB3,
SLC61A1, SBSN, PSMD8, HLA-DQA1, TRIO, VAT1L, PNMA2, MARCKS, COL6A3, SGMS1, LOX, ITGA5, MAP2K1, FER1L5, NAB1, ITPR1, LRP1B, VNN1, SRPX2, ARL6, AP2S1, CCDC92, P4HA2, OGFR, RNF43,
IGFBP1, PSD3, HYCC1, SFXN3, SLC20A1, TBX2, DOCK5, NRP1, ERGIC1, PSMD3, EXTL2, FGGY, LIG4, NAPEPLD, FEM1B, TRIM3, NDRG1, AP1S1, NPTXR, LIMS1, CLIP2, CAPZB, EHD1, ECE1, CC2D1A,
CD44, PRKG1, FLRT2, PALM2AKAP2, NUDT7, WNT10A, EXOC6B, MICAL2, HLA-DOA, ALG2, PREX1, SRGN, PTPN12, ADAMTS1, ZMYM6, MT2A, SLC39A14, MACF1, GLRX, PPP1R14C, ORMDL1, SEC61B, REXO1, STK16, SH3BGR,
E2F1, MGST2, AAK1, ARSK, SOX5, AMPH, TICAM2, CLIP1, WDTC1, COL8A1, BHLHE40, CPEB4, MOSPD3, JAM2, AP3B2, AGAP1, CHSY3, EMILIN2, CSTB, PRKCE, IQCN, KLHL11, TRADD, BPGM, CCN3,
PNPLA6, IGHM, IPO5, COL6A2, SLC16A7, SLC35G2, FGF1, RAB12, TRIM22, MANEA, ANTXR2, SNX13, MAN1A1, CACNA2D1, KCTD12, ZNF317, PIP4P2, ESPNL, DNAJC5, CASP5, TUBGCP2, IDUA, UBE3C, PTGS2, LTBP1,
CALU, VCAN, CAMK4, VCF1, EHD3, MTMR9, RPGR, SEC62, DSE, AMPD1, FOXC2, MXRA7, SLC27A1, PIGU, CHPF2, GPR180, AKT3, GPAT3, ALDH1A3, BSCL2, FBXW2, ATP2B1, BTN3A2, SLC12A4, TFRC,
TGFBI, SFT2D1, HDLBP, FHAD1, SMIM7, PLTP, DYNLT3, KIF5A, ATG12, BNIP3, PANX2, CEBPB, CRYBG3, GMPPB, DYNC1H1, MOV10, TMEM115, WLS, STK17A, TMEM219, SH3BGRL3, MVP, HOMER3, PLEKHO1, CLCC1,
MATN2, AGAP3, SOD2, BBS2, VKORC1, SORBS2, CXCL8, PIP, AKR1B1, GFPT2, PSMC2, TIMP1, MAPK7, PLEKHA3, MCL1, TRPC4AP, HK3, RAB22A, ARX, C2CD2, BSDC1, ABLIM3, EPDR1, RAB8B, PID1,
TCAF1, MYH8, PTX3, TOM1, PELO, CSGALNACT2, SEMA7A, MILR1, ARL4A, MGLL, ELK3, PAMR1, ICAM5, HLA-DPB1, PNMA1, MYOC, MLPH, TUT7, SMARCD3, YIF1B, CCDC127, ARHGAP22, LRRC32, UNC5B, PIWIL1,
COL7A1, DNM1, CHST14, AMPD2, S100A5, TRIM68, PKN3, CCDC9B, SVEP1, H6PD, VAMP4, AKAP11, EREG, GJC1, SNAP25, CLN8, PARVA, MS4A1, LRRC8E, MAP1A, TMEM242, ELAPOR1, WIPI1, EFCAB7, EMC3,
LOXL3, ACVR1, TM9SF4, FN1, FITM2, MLF1, SYNJ2, GLTP, POU2F2, RCN1, SLC25A31, TBC1D8, HIP1, SERPINE1, PREPL, CORO2B, TENT4A, WASL, ASPHD1, CTSS, STEAP1, PDP2, TFPI2, TMEM184B, AP1S3,
DNAL4, LDHA, PLAU, VWA3B, DNAJC6, PMF1, GPAM, CYLD, PLAUR, SHOX2, UGGT2, RRAD, EVA1A, DYRK1B, KIF3C, PALMD, HLA-DRB5, PRKCG, ST3GAL1, FBXO17, CHMP2B, ATP13A3, PI3, hCG 1988162, PSMD1,
LOXL1, CA12, GBP3, SVIL, KIF7, TRAF3IP2, RAB27B, PLP2, TRIM31, DYNC2I1, CA9, LOXL2, SMTN, RAB31, SYNE3, SERPINB8, DST, DCUN1D3, APBA1, AZU1, SPCS1, GRIP1, ENO2, HMOX1, HSPB2,
LIMK1, NUMB, NOTCH2, ABCA12, GCH1, THSD4, GGH, FREM2, SERPINB7, GGT7, SERPINB2, KCNMA1, DTNA, CTTNBP2NL, ARHGAP1, ABCA1, TMEM101, ELMOD2, ANKRD30A, ASS1, NT5DC2, ASAP2, AMN1, FADS3, ASB1,
RAP2A, AKTIP, TNC, FAM114A1, KIF13B, EML1, KISS1, VPS28, HSPB6, CAMKK1, FAT2, DAB2, GRB10, OSCP1, NFE2L1, SMPD1, TUB, QSOX2, RASA3, NT5E, SEC61A1, MOB3A, TRPT1, TCAF2, KIFC3,
PITPNC1, PDE2A, NIBAN2, PTPDC1, RAD52, VAMP5, SASH1, NTNG1, SNX33, FAM9C, NIPA1, SMOC1, ARHGAP31, CYP11A1, CARS2, SH2B3, DYNLT2B, PTPRK, ROBO1, LDB3, PSMD6, BPNT2, DTWD1, CDC42BPA, EFL1,
TNXB, LRRC15, CD82, ITGB3, HK2, MAP4, GOLGA3, DISC1, AK4, REEP4, GSDME, KBTBD4, PLOD2, VPS13A, KYAT1, AMPD3, SH3RF1, CTSK, KYNU, STARD13
